# PMC10361908-10120 2023 1395 MOESM7 ESM.pdf-32-ENSG00000196357 ZNF565

Organism: Homo sapiens
Source: Enrichr library Rummagene transcription factors
Set type: gene sets mined from supplementary tables of open-access papers
Resource: https://rummagene.com/

Genes (32):
ADORA2B ARL6IP1 ASL ATP5ME C1GALT1C1 CDCA7 CDKN2A CHST14 CXCR6 DTYMK DUS1L FAM171B H1-4 ISG20 KLF11 LAMB2 LRG1 MBOAT2 MINAR1 PARM1 PCDHA10 PCDHGC4 PEX6 QARS1 RAC3
RRM2 SNX7 STX8 TMEM154 TMEM37 TSPAN5 ZNF692

Study: PMC10361908
